Organism: Mus musculus
Source: Enrichr library Mouse Gene Atlas
Set type: genes expressed above or below average in a tissue or tissue sample
Resource: http://biogps.org/downloads/

Genes (427):
1500004A13Rik, 1500032P08Rik, 2410124H12Rik, 2810038L03Rik, 2810428J06Rik, 2810455D13Rik, 2900022M07Rik, 2900046B09Rik, 2900046L07Rik, 2900064K03Rik, 2900084O13Rik, 4632418H02Rik, 4930570G19Rik, 4931432E15Rik, 5330421C15Rik, 5330423I11Rik, 5730416O20RIK, 5830490A04Rik, 5930405F01Rik, 6030439D06Rik, 6330436F06RIK, 6330510M09Rik, 8030445P17Rik, 9330118A15Rik, 9430064I24Rik,
9430087B13Rik, 9530056K15Rik, 9530078B04Rik, 9630002A11Rik, 9630005C17Rik, 9630021D06RIK, A030014E15Rik, A230106O10Rik, A330076H08Rik, A430033K04Rik, A730054J21Rik, A930013F10Rik, A930024E05Rik, Aak1, Abhd16a, Adam11, Adarb1, Adcy1, Agtpbp1, AI118078, AI414108, AI503301, Aifm3, Ajm1, Akain1,
Akap7, Aldoc, Als2, Amer2, Amer3, Ank2, Ankrd40, Anks1b, Appl2, Aqp6, Arhgap21, Arhgap26, Arhgap5, Arhgef33, Arhgef7, Armh4, Asph, Astn2, Atoh7, Atp1b2, Atp2b2, Atrx, AU019559, Auh, Barhl1,
Barhl2, BC019943, BC029214, BC030308, Bcl7c, Bend6, Btbd17, Btbd3, C030005H24Rik, C030044O21Rik, C130075A20Rik, C81608, Ca10, Ca7, Ca8, Cacna1a, Cacna1g, Cacna2d2, Cacnb4, Cacng2, Cadm3, Cadps2, Calb1, Calb2, Caln1,
Camk4, Camkk2, Capn15, Cbln1, Cbln1os, Cbln3, Ccdc28b, Ccdc74a, Ccser1, Cd70, Cdc37l1, Cdc42bpa, Cdh7, Cdh8, Cep164, Cep76, Chd7, Chn2, Clip3, Clstn3, Cltb, Cnnm1, Cnnm3, Cnpy1, Cnr1,
Cntn1, Cntn2, Cntn6, Coro2b, Cox5b, Crhr1, Crtam, D11BWG0517E, D4Ertd298e, Dab2ip, Dbndd2, Dcdc2b, Dennd5a, Dennd6b, Dgkg, Dgkz, Dipk1b, Dipk2a, Diras2, Dixdc1, Dlg2, Dlgap1, Dner, Dnm3, Dock4,
Dock9, Dph3, Dpysl4, Dtna, Dusp5, E030042N06Rik, En2, Epb41, Epb41l4b, Epha8, Ephb2, Erc1, Etv1, Exph5, Extl2, Fam107a, Fam168a, Fat2, Faxc, Fbrsl1, Fbxw11, Fgf11, Fgf14, Fnbp1, Frrs1l,
Gabra1, Gabra6, Gabrb2, Gabrd, Galnt13, Garnl3, Gdf10, Gm10199, Gm16491, Gm5083, Gm5089, Gm6277, Gmcl1, Gng13, Gpm6b, Gpr137c, Gpr158, Gpr22, Gpr37l1, Gpr75, Gprc5c, Gria4, Grid2, Grik2, Grin2c,
Grm1, Grm4, Hes3, Hivep3, Homer3, Hpcal1, Hr, Icmt, Igsf21, Inpp4b, Inpp5a, Itpr1, Kbtbd11, Kcna1, Kcna2, Kcnc1, Kcnc3, Kcnd2, Kcng4, Kcnj6, Kcnj9, Kcnk1, Kcnk10, Kcnt1, Kif5c,
Kirrel3, Kndc1, Kri1, Krt25, Ldoc1, Lgi4, Lhx1, Lhx1os, Lin7a, LOC100502668, LOC100502669, LOC100502679, LOC100503244, LOC100504135, LOC552912, Lrrc4, Lrrtm3, Ltn1, Lurap1, Mab21l1, Map3k10, Map3k12, Mapk8ip1, Mapk8ip2, Mapre2,
Mast1, Megf11, Metrn, Micu3, Mindy2, Mir124a-1hg, Mir670hg, Mmp24, Mpp3, Mprip, Mtch2, Mtcl1, Mtcl2, Mtss2, Myh10, Ndrg3, Ndst3, Neto2, Neurl1a, Neurod1, Neurod2, Nfia, Nkain1, Nptx1, Nr1d2,
Nrep, Nrg2, Nrxn1, Nrxn3, Nsd2, Nsg1, Ntm, Numa1, Odf2, ODZ1, Olfm3, Osbpl6, Otud7a, Pagr1a, Paqr8, Pard6a, Patj, Pcdh9, Pclo, Pcp2, Pde4d, Pik3r3, Pitpnm1, Pak1, Plcb4,
Plch2, Plekhd1, Pnisr, Porcn, Ppfia4, Ppip5k1, Ppm1d, Ppp1r17, Prag1, Prkcg, Prpf38a, Prrt1, Psd2, Ptch1, Ptchd4, Ptprr, Ptprz1, Reep3, Reln, Rgs8, Rims1, Rims2, Rims4, Ripply2, Rnf112,
Rnf182, Rnmt, Rora, Rufy2, S100b, Sarm1, Sbk1, Schip1, Scn2a, Scn2b, Sdf4, Selenom, Sema6d, Sema7a, Septin3, Septin4, Sh3gl2, Shank2, Shf, Shisa6, Skor1, Slc12a5, Slc16a11, Slc1a3, Slc1a6,
Slc25a27, Slc38a1, Slc60a1, Slc8a3, Smg1, Snap25, Snhg14, Snrk, Sorl1, Spata2, Sphkap, Spire1, Sptbn2, Srgap2, Srgap3, Srrm3, Srrm4os, St18, St8sia5, Stx1b, Stxbp5l, Sybu, Syndig1, Syne1, Syt2,
Tagln3, Tardbp, Tial1, Tmem132a, Tmem151b, Tmem163, Tmem167, Tmem178, Tmem181a, Tmem201, Tmem25, Tmem62, Trim2, Trim3, Trim62, Trio, Trmt9b, Trpc3, Trpm3, Tspan9, Tubb4a, Tubgcp6, Tunar, Ube2b, Ube3a,
Unc80, Uncx, Washc2, Wdfy3, Wdr33, Wscd2, Xkr6, Zbtb18, Zbtb46, Zdhhc14, Zdhhc17, Zfhx2os, Zfp142, Zfp219, Zfp287, Zfp385b, Zfp385c, Zfp521, Zfp536, Zfp612, Zfp644, Zfp781b, Zfpm2, Zfyve28, Zic1,
Zic5, Zmiz1

Set: cerebellum
